mRNA cap binding
Dictyostelium discoideum, Gene Ontology annotations

Binding to a 7-methylguanosine (m7G) group or derivative located at the 5' end of an mRNA molecule.

Identifier: GO:0098808
Parent terms: is a RNA cap binding; is a mRNA binding
Aspect: molecular function
Evidence codes: IEA electronic annotation

Genes annotated directly (1):
- eif3d (eIF-3 zeta): enables, IEA
